neuronal dense core vesicle lumen
Rattus norvegicus, Gene Ontology annotations

The volume enclosed by a neuronal dense core vesicle membrane.

Identifier: GO:0099013
Parent terms: is a dense core granule lumen; part of neuronal dense core vesicle
Aspect: cellular component
Evidence codes: IBA biological aspect of ancestor; IDA direct assay; ISO sequence orthology

Genes annotated directly (9):
- Igf1 (insulin-like growth factor 1): is active in, ISO
- Pdyn (prodynorphin): is active in, IDA (part of striatum) PMID:7911809; IBA
- Adcyap1 (adenylate cyclase activating polypeptide 1): is active in, IDA (part of hypothalamus) PMID:9792613
- Cck (cholecystokinin): is active in, IDA (part of spinal cord) PMID:6084830
- Vps13a (vacuolar protein sorting 13 homolog A): located in, ISO
- Ghrl (ghrelin and obestatin prepropeptide): is active in, ISO
- Penk (proenkephalin): is active in, IDA (part of pons) PMID:8847409; IBA
- Crh (corticotropin releasing hormone): is active in, IDA PMID:19003957
- Hcrt (hypocretin neuropeptide precursor): is active in, IDA (part of hypothalamus) PMID:9419374
